Gene list: NKRF
Species: Homo sapiens
Database: Enrichr library huMAP
Set type: proteins that physically interact with the named protein or belong to its complex
Resource: http://proteincomplexes.org/

Genes (61):
- RPS5 (ribosomal protein S5)
- LLPH (LLP homolog, long-term synaptic facilitation factor)
- BRIX1 (biogenesis of ribosomes BRX1)
- RPL7L1 (ribosomal protein L7 like 1)
- CCDC137 (coiled-coil domain containing 137)
- PURA (purine rich element binding protein A)
- MRTO4 (MRT4 homolog, ribosome maturation factor)
- RRP1B (ribosomal RNA processing 1B)
- DDX31 (DEAD-box helicase 31)
- RBM28 (RNA binding motif protein 28)
- NOP53 (NOP53 ribosome biogenesis factor)
- RRP8 (ribosomal RNA processing 8)
- RPS24 (ribosomal protein S24)
- NOP56 (NOP56 ribonucleoprotein)
- NOP16 (NOP16 nucleolar protein)
- DDX24 (DEAD-box helicase 24)
- TENT4B (terminal nucleotidyltransferase 4B)
- RPS17 (ribosomal protein S17)
- YTHDC2 (YTH N6-methyladenosine RNA binding protein C2)
- LARP1 (La ribonucleoprotein 1, translational regulator)
- NOL12 (nucleolar protein 12)
- ZC3HAV1 (zinc finger CCCH-type containing, antiviral 1)
- MRPS22 (mitochondrial ribosomal protein S22)
- RPL15 (ribosomal protein L15)
- MOV10 (Mov10 RNA helicase)
- NSA2 (NSA2 ribosome biogenesis factor)
- ZNF512 (zinc finger protein 512)
- TSR1 (TSR1 ribosome maturation factor)
- GTPBP4 (GTP binding protein 4)
- XRN2 (5'-3' exoribonuclease 2)
- DHX30 (DExH-box helicase 30)
- RPS13 (ribosomal protein S13)
- RPL26 (ribosomal protein L26)
- REXO4 (RNA exonuclease 4)
- RPL26L1 (ribosomal protein L26 like 1)
- DDX27 (DEAD-box helicase 27)
- LYAR (Ly1 antibody reactive)
- NIP7 (nucleolar pre-rRNA processing protein NIP7)
- IGF2BP3 (insulin like growth factor 2 mRNA binding protein 3)
- ZNF771 (zinc finger protein 771)
- MYBBP1A (MYB binding protein 1a)
- FTSJ3 (FtsJ RNA 2'-O-methyltransferase 3)
- DDX21 (DExD-box helicase 21)
- PES1 (pescadillo ribosomal biogenesis factor 1)
- NOC3L (NOC3 like DNA replication regulator)
- MPHOSPH10 (M-phase phosphoprotein 10)
- GNL3 (G protein nucleolar 3)
- STAU2 (staufen double-stranded RNA binding protein 2)
- RPF2 (ribosome production factor 2 homolog)
- IMP3 (IMP U3 small nucleolar ribonucleoprotein 3)
- GLYR1 (glyoxylate reductase 1 homolog)
- LIN28B (lin-28 RNA binding posttranscriptional regulator B)
- RPL17 (ribosomal protein L17)
- EBNA1BP2 (EBNA1 binding protein 2)
- RPL36A (ribosomal protein L36a)
- RRS1 (regulator of ribosome synthesis 1)
- DKC1 (dyskerin pseudouridine synthase 1)
- GZF1 (GDNF inducible zinc finger protein 1)
- DHX57 (DExH-box helicase 57)
- NSD2 (nuclear receptor binding SET domain protein 2)
- SURF6 (surfeit 6)
